tRNA acetylation
Sus scrofa, Gene Ontology annotations

The modification of tRNA structure by addition of an acetyl group to tRNA. An acetyl group is CH3CO-, derived from acetic [ethanoic] acid.

Identifier: GO:0051391
Parent terms: is a tRNA modification; is a RNA acetylation
Aspect: biological process
Evidence codes: IBA biological aspect of ancestor; IEA electronic annotation

Genes annotated directly (1):
- NAT10 (N-acetyltransferase 10): involved in, IBA; IEA
